Organism: Homo sapiens
Source: Harmonizome dataset GO Biological Process Annotations 2015
Set type: biological process

Genes (190):
AADAT, AASS, ABAT, ABCD1, ABCD2, ABCD3, ABHD10, ACAA1, ACAD11, ACAD8, ACADL, ACADM, ACADS, ACADSB, ACADVL, ACAT1, ACMSD, ACOD1, ACOT4, ACOT7, ACOT8, ACOX1, ACOX2, ACOX3, ACOXL,
ACSF3, ADIPOQ, AFMID, AGXT, AGXT2, AHCY, AKR1A1, AKR1D1, ALDH1L1, ALDH1L2, ALDH4A1, ALDH5A1, ALDH6A1, ALDH7A1, AMACR, AMDHD1, AMDHD2, AMT, ARG1, ASL, ASPA, ASRGL1, AUH, BCAT1, BCAT2,
BCKDHA, BCKDHB, BCKDK, BDH2, CAD, CDO1, CPS1, CPT1A, CPT1B, CPT1C, CPT2, CRAT, CROT, CSAD, CTH, CYP26A1, CYP26B1, CYP26C1, CYP39A1, CYP4A11, CYP4F12, CYP4F2, CYP4F3, DAO, DBT,
DDAH1, DDAH2, DDO, DECR1, DLD, DLST, DTD1, DTD2, ECH1, ECHS1, ECI1, EHHADH, ENOSF1, ETFDH, ETHE1, FAAH, FAH, FTCD, GAD1, GAD2, GCAT, GCDH, GCSH, GLDC, GLS,
GLUD1, GLUD2, GLUL, GOT1, GOT2, GPT, GPT2, GSTZ1, HAAO, HACL1, HADH, HADHA, HADHB, HAL, HAO1, HDC, HGD, HIBADH, HIBCH, HMGCL, HOGA1, HPD, HSD17B10, HSD17B4, IDNK,
IDO1, IDO2, IDUA, IVD, KMO, KYAT1, KYAT3, KYNU, LEP, LIPE, LPIN1, LPIN2, LPIN3, MCCC1, MCCC2, MCEE, MMAA, MMUT, MTRR, NAGK, NOS1, NOS2, NOS3, NPL, OGDH,
OTC, PAH, PCBD1, PCCA, PCCB, PCYOX1, PCYOX1L, PEX13, PEX2, PEX7, PHYH, PIPOX, PLA2G15, PON1, PON3, PPARD, PPAT, PRODH, PRODH2, QDPR, QPRT, RENBP, SCP2, SDS, SDSL,
SESN2, SHMT1, SLC25A10, SLC25A17, SLC25A21, SLC27A2, SLC27A4, SQOR, SULT2A1, SUOX, TAT, TDO2, THNSL2, TST, UROC1

Set: organic acid catabolic process
The chemical reactions and pathways resulting in the breakdown of organic acids, any acidic compound containing carbon in covalent linkage. (Gene Ontology, GO_0016054)
Link: http://amigo.geneontology.org/amigo/term/GO:0016054
